Organism: Mus musculus
Source: TransmiR v3, ChIP-seq

Level 1: binding at a predicted promoter (129):
mmu-let-7i, mmu-mir-101c, mmu-mir-103-1, mmu-mir-1191a, mmu-mir-12178, mmu-mir-12180, mmu-mir-12181, mmu-mir-12185, mmu-mir-12186, mmu-mir-12188, mmu-mir-12191, mmu-mir-12192, mmu-mir-12194, mmu-mir-12197, mmu-mir-12201, mmu-mir-12205, mmu-mir-12206, mmu-mir-1231, mmu-mir-124-2, mmu-mir-124b, mmu-mir-125b-1, mmu-mir-125b-2, mmu-mir-1271, mmu-mir-128-2, mmu-mir-138-2,
mmu-mir-149, mmu-mir-152, mmu-mir-153, mmu-mir-1893, mmu-mir-1894, mmu-mir-1901, mmu-mir-1902, mmu-mir-1905, mmu-mir-1933, mmu-mir-1945, mmu-mir-1946b, mmu-mir-1953, mmu-mir-1970b, mmu-mir-1970c, mmu-mir-1b, mmu-mir-204, mmu-mir-21a, mmu-mir-21b, mmu-mir-2861, mmu-mir-3064, mmu-mir-3075, mmu-mir-3083b, mmu-mir-3086, mmu-mir-3098, mmu-mir-3102,
mmu-mir-3105, mmu-mir-32, mmu-mir-3471-1, mmu-mir-3473c, mmu-mir-34b, mmu-mir-34c, mmu-mir-375, mmu-mir-3960, mmu-mir-3968, mmu-mir-490, mmu-mir-5101, mmu-mir-5104b, mmu-mir-5106, mmu-mir-5124a, mmu-mir-5126, mmu-mir-5131, mmu-mir-5135, mmu-mir-5136, mmu-mir-551b, mmu-mir-5620, mmu-mir-5623, mmu-mir-6236, mmu-mir-6335, mmu-mir-6337, mmu-mir-6347,
mmu-mir-6368, mmu-mir-6376, mmu-mir-6402, mmu-mir-6538, mmu-mir-6539, mmu-mir-6546, mmu-mir-687, mmu-mir-688, mmu-mir-6899, mmu-mir-690, mmu-mir-6906, mmu-mir-6909, mmu-mir-6921, mmu-mir-6922, mmu-mir-6927, mmu-mir-6930, mmu-mir-695, mmu-mir-6950, mmu-mir-6956, mmu-mir-6957, mmu-mir-6977, mmu-mir-6999, mmu-mir-7010, mmu-mir-7019, mmu-mir-7038,
mmu-mir-7039, mmu-mir-7044, mmu-mir-7046, mmu-mir-7055, mmu-mir-7060, mmu-mir-7061, mmu-mir-7070, mmu-mir-7085, mmu-mir-7087, mmu-mir-713, mmu-mir-7212, mmu-mir-7216, mmu-mir-7224, mmu-mir-7227, mmu-mir-7229, mmu-mir-7239, mmu-mir-7240, mmu-mir-7578, mmu-mir-762, mmu-mir-7653, mmu-mir-7b, mmu-mir-804, mmu-mir-8099-1, mmu-mir-8108, mmu-mir-8119,
mmu-mir-8120, mmu-mir-873a, mmu-mir-876, mmu-mir-9-3

Level 2: binding at a promoter supported by high-throughput data (241):
mmu-let-7a-2, mmu-mir-100, mmu-mir-101b, mmu-mir-103-2, mmu-mir-107, mmu-mir-1192, mmu-mir-129-1, mmu-mir-1291, mmu-mir-1306, mmu-mir-139, mmu-mir-146a, mmu-mir-147, mmu-mir-148a, mmu-mir-148b, mmu-mir-151, mmu-mir-155, mmu-mir-1839, mmu-mir-185, mmu-mir-186, mmu-mir-188, mmu-mir-1892, mmu-mir-1896, mmu-mir-1927, mmu-mir-1929, mmu-mir-1930,
mmu-mir-1938, mmu-mir-1949, mmu-mir-1950, mmu-mir-1951, mmu-mir-1954, mmu-mir-1958, mmu-mir-1960, mmu-mir-1962, mmu-mir-1963, mmu-mir-1981, mmu-mir-1982, mmu-mir-200a, mmu-mir-200b, mmu-mir-207, mmu-mir-210, mmu-mir-211, mmu-mir-219b, mmu-mir-23b, mmu-mir-24-1, mmu-mir-27b, mmu-mir-28a, mmu-mir-28c, mmu-mir-29a, mmu-mir-29b-1, mmu-mir-29b-2,
mmu-mir-29c, mmu-mir-3061, mmu-mir-3062, mmu-mir-3066, mmu-mir-3068, mmu-mir-3069, mmu-mir-3077, mmu-mir-3081, mmu-mir-3084-1, mmu-mir-3084-2, mmu-mir-3091, mmu-mir-3094, mmu-mir-3095, mmu-mir-30c-1, mmu-mir-30e, mmu-mir-3101, mmu-mir-3103, mmu-mir-3104, mmu-mir-3109, mmu-mir-320, mmu-mir-33, mmu-mir-331, mmu-mir-339, mmu-mir-345, mmu-mir-3473d,
mmu-mir-3473e, mmu-mir-3473g, mmu-mir-3474, mmu-mir-350, mmu-mir-3569, mmu-mir-3618, mmu-mir-362, mmu-mir-3620, mmu-mir-423, mmu-mir-429, mmu-mir-449a, mmu-mir-449b, mmu-mir-449c, mmu-mir-486a, mmu-mir-489, mmu-mir-491, mmu-mir-499, mmu-mir-500, mmu-mir-501, mmu-mir-5104, mmu-mir-5114, mmu-mir-5116, mmu-mir-5122, mmu-mir-5123, mmu-mir-5125,
mmu-mir-5133, mmu-mir-5134, mmu-mir-532, mmu-mir-5618, mmu-mir-5622, mmu-mir-5624, mmu-mir-5625, mmu-mir-5709, mmu-mir-6336, mmu-mir-6345, mmu-mir-6353, mmu-mir-6371, mmu-mir-6374, mmu-mir-6384, mmu-mir-6391, mmu-mir-6392, mmu-mir-6399, mmu-mir-6400, mmu-mir-6403, mmu-mir-6407, mmu-mir-653, mmu-mir-6541, mmu-mir-664, mmu-mir-678, mmu-mir-681,
mmu-mir-6897, mmu-mir-6898, mmu-mir-6900, mmu-mir-6902, mmu-mir-6903, mmu-mir-6904, mmu-mir-6905, mmu-mir-6907, mmu-mir-6908, mmu-mir-691, mmu-mir-6916, mmu-mir-6918, mmu-mir-6919, mmu-mir-692-1, mmu-mir-692-2, mmu-mir-692-3, mmu-mir-6925, mmu-mir-6928, mmu-mir-6929, mmu-mir-693, mmu-mir-6931, mmu-mir-6938, mmu-mir-694, mmu-mir-6942, mmu-mir-6946,
mmu-mir-6947, mmu-mir-6948, mmu-mir-6954, mmu-mir-6958, mmu-mir-6959, mmu-mir-6960, mmu-mir-6964, mmu-mir-6965, mmu-mir-6966, mmu-mir-6967-1, mmu-mir-6967-2, mmu-mir-6968, mmu-mir-697, mmu-mir-6979, mmu-mir-6984, mmu-mir-6985, mmu-mir-6986, mmu-mir-6992, mmu-mir-6993, mmu-mir-6995, mmu-mir-6997, mmu-mir-6998, mmu-mir-7001, mmu-mir-7002, mmu-mir-7003,
mmu-mir-7009, mmu-mir-7015, mmu-mir-7016, mmu-mir-7020, mmu-mir-7023, mmu-mir-7024, mmu-mir-7026, mmu-mir-7034, mmu-mir-7036b, mmu-mir-7037, mmu-mir-704, mmu-mir-7041, mmu-mir-7042, mmu-mir-7043, mmu-mir-705, mmu-mir-7051, mmu-mir-7053, mmu-mir-7056, mmu-mir-7057, mmu-mir-7064, mmu-mir-7068, mmu-mir-7069, mmu-mir-7071, mmu-mir-7073, mmu-mir-7082,
mmu-mir-7083, mmu-mir-7086, mmu-mir-7089, mmu-mir-7115, mmu-mir-7116, mmu-mir-7119, mmu-mir-717, mmu-mir-719, mmu-mir-7214, mmu-mir-7219, mmu-mir-7225, mmu-mir-7236, mmu-mir-744, mmu-mir-761, mmu-mir-7647, mmu-mir-7650, mmu-mir-7661, mmu-mir-7662, mmu-mir-7665, mmu-mir-7667, mmu-mir-7670, mmu-mir-7672, mmu-mir-7674, mmu-mir-7682, mmu-mir-7a-1,
mmu-mir-8090, mmu-mir-8093, mmu-mir-8095, mmu-mir-8098, mmu-mir-8100, mmu-mir-8104, mmu-mir-8106, mmu-mir-8107, mmu-mir-8114, mmu-mir-8115, mmu-mir-8118, mmu-mir-872, mmu-mir-874, mmu-mir-877, mmu-mir-879, mmu-mir-9768

Transcription factor: Utf1 (undifferentiated embryonic cell transcription factor 1)
